PGM3 (Homo sapiens): relations recorded in MSigDB transcription factor motif sets

PGM3 has its expression controlled by ELK1; HIF1A; TCF3.